Organism: Aspergillus nidulans FGSC A4
Source: Gene Ontology annotations
Aspect: biological process
Evidence codes: IBA biological aspect of ancestor; IEA electronic annotation

Genes annotated directly: involved in, IBA (20):
- ANIA_00329 (polyubiquitin-binding protein UFD1)
- ANIA_00551 (glycoside hydrolase family 47 protein)
- ANIA_00770 (clathrin-mediated endocytosis regulator UBX3)
- ANIA_00810 (ubiquitin ligase complex subunit HRD3)
- ANIA_02045 (glycoside hydrolase family 47 protein)
- ANIA_03449 (ubiquitin-specific protease OTU1)
- ANIA_03566 (mannosyl-oligosaccharide 1,2-alpha-mannosidase mns1C)
- ANIA_03733 (protein mns1A)
- ANIA_04754 (UBX domain protein)
- ANIA_05351 (putative ubiquitin conjugating enzyme)
- ANIA_05748 (glycoside hydrolase family 47 protein)
- ANIA_05774 (ECM29 family proteasome component)
- ANIA_06136 (E3 ubiquitin-protein ligase SSM4)
- ANIA_07338 (ubiquitin-conjugating enzyme E2)
- ANIA_10874 (ubiquitin-conjugating enzyme E2)
- ANIA_10877 (putative ubiquitin fusion degradation protein (Ufd1))
- bipA (Hsp70 family chaperone bipA)
- clxA (calnexin)
- hrdA (E3 ubiquitin-protein ligase HRD1)
- mns1B

Genes annotated directly: involved in, IBA; IEA (5):
npl4 ANIA_08258 rpt4 ANIA_10556 yos9

Genes annotated directly: involved in, IEA (7):
ANIA_02212, ANIA_02731, ANIA_05451, ANIA_07721, ANIA_11163, png1, sec13

Further genes annotated to more specific terms (2):
cdc48, ANIA_00819

GO term: ERAD pathway
The protein catabolic pathway which targets endoplasmic reticulum (ER)-resident proteins for degradation by the cytoplasmic proteasome. It begins with recognition of the ER-resident protein, includes retrotranslocation (dislocation) of the protein from the ER to the cytosol, protein modifications necessary for correct substrate transfer (e.g. ubiquitination), transport of the protein to the proteasome, and ends with degradation of the protein by the cytoplasmic proteasome.
Identifier: GO:0036503
Synonyms: endoplasmic reticulum-associated degradation; protein degradation by ERAD
Parent terms: is a proteasomal protein catabolic process; is a response to endoplasmic reticulum stress; is a response to chemical
Child terms with annotated genes: retrograde protein transport, ER to cytosol (4); ubiquitin-dependent glycoprotein ERAD pathway (1)
